# elongated

Organism: Homo sapiens
Source: Harmonizome dataset GeneRIF Biological Term Annotations
Set type: biological term
Association: gene-biological term associations from literature-supported statements describing functions of genes
Measurement: association by literature curation

Genes (38):
ACRV1 AGXT ATXN3 CENPE CFTR CXCL14 DNM1L ENG FANCD2 FKBP14 FSCN1 GAPDHS H3-4 HSBP1 HTT KRAS KRT7 LRP5 LRP6 MCPH1 NCF2 NDC80 PCOLCE PRPF19 PTBP1
PTMA QRFP ROCK1 ROCK2 SNCA SPARC SRC STC1 TERC TERT USP15 VDR WT1
